SNF2 related family
Homo sapiens, HGNC gene groups

Snf2-family proteins are so-called owing to the presence of a domain that is homologous to the helicase-like ATPase domain of the Saccharomyces cerevisiae Snf2 protein. This domain, the Snf2 domain, consists of two tandem RecA-like folds and contains seven conserved helicase-related sequence motifs that classify it as part of the Superfamily 2 (SF2) grouping of helicase-like proteins. References: PMID:16738128 21862382.

Identifier: HGNC group 1190

Members (32):
ATRX BTAF1 CHD1 CHD1L CHD2 CHD3 CHD4 CHD5 CHD6 CHD7 CHD8 CHD9 EP400 ERCC6 ERCC6L ERCC6L2 HELLS HLTF INO80 RAD54B RAD54L RAD54L2 SHPRH SMARCA1 SMARCA2
SMARCA4 SMARCA5 SMARCAD1 SMARCAL1 SRCAP TTF2 ZRANB3
